positive regulation of p38MAPK cascade
Schizosaccharomyces pombe, Gene Ontology annotations

Any process that activates or increases the frequency, rate or extent of p38MAPK cascade.

Identifier: GO:1900745
Synonyms: activation of p38 cascade; activation of p38 MAPK cascade; positive regulation of p38 cascade; positive regulation of p38 MAPK cascade; up regulation of p38 cascade; up regulation of p38 MAPK cascade
Parent terms: is a positive regulation of MAPK cascade; is a regulation of p38MAPK cascade
Regulates: positively regulates p38MAPK cascade
Aspect: biological process
Evidence codes: IEA electronic annotation; IGI genetic interaction; IMP mutant phenotype; IPI physical interaction

Genes annotated directly (6):
- tpx1 (thioredoxin peroxidase Tpx1): involved in, IMP (happens during cellular response to oxidative stress) PMID:37572670
- mak3 (phosphorelay sensor kinase Mak3): involved in, IMP (happens during cellular response to oxidative stress) PMID:11179424; IGI with mpr1 PMID:11758939; IPI with mak2 (happens during cellular response to oxidative stress) PMID:20919928; IEA
- mak2 (phosphorelay sensor kinase Mak2): involved in, IMP (happens during cellular response to oxidative stress) PMID:11179424; IMP (happens during cellular response to oxidative stress) PMID:20919928; IEA
- mpr1 (histidine-containing response regulator phosphotransferase Mpr1): involved in, IMP (part of cellular response to oxidative stress) PMID:10749922; IMP (happens during cellular response to oxidative stress) PMID:18406331
- mcs4 (response regulator Mcs4): involved in, IMP (part of cellular response to oxidative stress) PMID:10749922; IMP (happens during cellular response to oxidative stress) PMID:11179424; IMP PMID:16087744; IMP (part of cellular response to oxidative stress) PMID:18406331; 2 more
- tdh1 (glyceraldehyde-3-phosphate dehydrogenase Tdh1): involved in, IMP (happens during cellular response to oxidative stress) PMID:18406331
